Phenotype: neuroblast NB7-2
Species: Drosophila melanogaster
Database: FlyBase phenotype annotations (phenotypic class, or the anatomical structure affected)
Description: Neuroblast that delaminates at S2 in the intermediate column and generates around 12 primary interneurons (Schmid et al., 1999). In the embryo, one of these cells can be found in each hemisegment from S1-A9 (Birkholz et al., 2013; Urbach et al., 2016). In the larva, it resumes proliferation in segments S3-T3, but its secondary lineage is dramatically reduced in T3 (Lacin and Truman, 2016). The neurons that develop from this neuroblast after larval hatching form postembryonic lineage 11 (Lacin and Truman, 2016).
Identifier: FBbt:00001392
Synonyms: lineage 11 neuroblast; lineage NB7-2 neuroblast; NB 11; neuroblast 11; neuroblast NB7-2
Parent terms: is a stage 2 neuroblast; is a segmentally-repeated neuroblast

Genes whose perturbation gives this phenotype (1):
- SoxN (SoxNeuro): SoxN<GA1192> PMID:12183372
